# GAUCUAG

Organism: Rattus norvegicus
Source: miEAA, miRBase Seed family mature

microRNAs (1):
rno-miR-344a-3p
